Organism: Homo sapiens
Source: CellMarker 2.0
Tissue: Prostate
Condition: Prostate Cancer

Marker genes (2):
- CD55 (CD55 molecule (Cromer blood group)): experiment (PMID 35322584)
- PCGR2A: experiment (PMID 35322584)

Cell type: Neutrophil, Prostate, Prostate Cancer
Cell Ontology: CL:0000775
Papers: Single-Cell RNA-seq Reveals a Developmental Hierarchy Super-Imposed Over Subclonal Evolution in the Cellular Ecosystem of Prostate Cancer. Advanced science (Weinheim, Baden-Wurttemberg, Germany) 2022 (PMID 35322584)
